GO term: nucleotide transmembrane transporter activity
Species: Homo sapiens
Database: Gene Ontology annotations
Description: Enables the transfer of a nucleotide, any compound consisting of a nucleoside that is esterified with (ortho)phosphate, from one side of a membrane to the other.
Identifier: GO:0015215
Parent terms: is a organophosphate ester transmembrane transporter activity; is a nucleobase-containing compound transmembrane transporter activity
Child terms with annotated genes: purine nucleotide transmembrane transporter activity (26); pyrimidine nucleotide transmembrane transporter activity (4); FAD transmembrane transporter activity (2); deoxynucleotide transmembrane transporter activity (1); FMN transmembrane transporter activity (1)
Aspect: molecular function
Evidence codes: IEA electronic annotation

Genes annotated directly (1):
- SLC25A32 (solute carrier family 25 member 32): enables, IEA

Further genes annotated to more specific terms (31):
SLC19A1 SLC35A1 SLC25A24 LRRC8A SLC25A52 SLC25A25 SLC25A53 SLC25A17 SLC25A23 SLC25A47 SLC35B1 SLC25A6 ANKH SLC35A4 SLC25A42 SLC35B2 ABCC5 SLC46A2 SLC25A51 SLC25A31 SLC25A36 SLC25A19 SLC25A5 SLC35B3 SLC25A41
PANX1 SLC25A4 ABCC4 ABCC11 SLC25A33 SLC17A9
